Organism: Homo sapiens
Source: DSigDB
Evidence: PubChem bioassay activity

Targets (1):
- AR (androgen receptor): Ratio Potency (uM) 9.77004 uM

Compound: DIISODECYL PHTHALATE
